# positive regulation of prolactin secretion

Organism: Homo sapiens
Source: Gene Ontology annotations
Aspect: biological process
Evidence codes: IEA electronic annotation

Any process that activates or increases the frequency, rate or extent of prolactin secretion.

Genes annotated directly (2):
- ABAT (4-aminobutyrate aminotransferase): involved in, IEA
- NMU (neuromedin U): involved in, IEA

Identifier: GO:1902722
Synonyms: up regulation of prolactin secretion; up-regulation of prolactin secretion; upregulation of prolactin secretion
Parent terms: is a positive regulation of protein secretion; is a positive regulation of peptide hormone secretion
Regulates: positively regulates prolactin secretion
